# PMC4723140 F3

Organism: Homo sapiens
Source: Enrichr library PFOCR Pathways 2023
Set type: genes read from a pathway figure of a published paper
Resource: https://pfocr.wikipathways.org/

Genes (13):
DHCR7, FDFT1, FDPS, HMGCR, HMGCS1, IDI1, LSS, MVD, MVK, NSDHL, PMVK, SC5D, SQLE

Study: PMC4723140
